Kinase: CK1G2/CSNK1G2
Species: Homo sapiens
Database: PTMsigDB
Category: kinase substrate sites curated by PhosphoSitePlus

Substrates and sites (5):
- IRS4 (insulin receptor substrate 4): S859
- CERT1 (ceramide transporter 1): S132
- LYN (LYN proto-oncogene, Src family tyrosine kinase): S13
- BECN1 (beclin 1): S409; T406
- SMAD3 (SMAD family member 3): S418
